Organism: Pseudomonas aeruginosa PAO1
Source: Gene Ontology annotations
Aspect: molecular function
Evidence codes: IBA biological aspect of ancestor

Genes annotated directly (1):
- hpcG: enables, IBA

GO term: 2-oxopent-4-enoate hydratase activity
Catalysis of the reaction: 4-hydroxy-2-oxopentanoate = 2-oxopent-4-enoate + H2O.
Identifier: GO:0008684
Parent terms: is a hydro-lyase activity
